B Cell Undefined Human
Homo sapiens, Enrichr library CellMarker 2024

Set type: marker genes of a cell type
Resource: http://bio-bigdata.hrbmu.edu.cn/CellMarker/

Genes (96):
SOX4, CTLA4, ADGRE5, CXCR3, TNFRSF1B, CSF1R, CD86, BCL11A, NGFR, CD83, CD2, SLAMF1, CD68, CCR6, TNFRSF13C, CCR2, FCER2, STAT3, EBF1, PDCD1, CCR4, IKZF3, CD38, BST2, PPP1R9B,
TCF3, ICAM2, CD81, ITGA4, CD37, SLAMF7, CD40, GFI1, IL2RB, TFRC, FCGR2A, IL6ST, SELL, IL18R1, IL6R, CD80, IL17RA, ITGB1, TNFRSF13B, CD19, IL2RA, SDC1, LY9, PRDM1, XBP1,
GABPB1, ZAP70, TNFRSF9, PTPRJ, CD69, CCR7, ITGB2, CD24, CD1C, PECAM1, LAIR1, CR1, CD163, TNF, BCR, CD84, IL12RB1, CD34, CD22, ENTPD1, FOXO1, PTPRC, CD9, CD79A, CD79B,
LEF1, MS4A1, TLR4, MME, CD5, PGAP1, CD27, CD70, FCGR3A, NFKB1, CXCR5, CR2, JCHAIN, CD320, CD48, NT5E, CD3E, CD63, IL7R, CD14, PAX5
